# ribosomal small subunit biogenesis

Organism: Gallus gallus
Source: Gene Ontology annotations
Aspect: biological process
Evidence codes: IBA biological aspect of ancestor; IEA electronic annotation; ISS sequence or structural similarity

A cellular process that results in the biosynthesis of constituent macromolecules, assembly, and arrangement of constituent parts of a small ribosomal subunit; includes transport to the sites of protein synthesis.

Genes annotated directly (11):
- SURF6 (surfeit 6): involved in, IBA
- RPS17 (ribosomal protein S17): involved in, ISS
- RPS13 (ribosomal protein S13): involved in, ISS; IEA
- RPS6 (ribosomal protein S6): involved in, IEA; ISS
- UTP15 (UTP15, small subunit processome component): involved in, IEA; ISS
- RPS12 (ribosomal protein S12): involved in, ISS; IBA; IEA
- NPM1 (nucleophosmin): involved in, IBA
- NOM1 (nucleolar protein with MIF4G domain 1): involved in, IBA
- RPS27A (ribosomal protein S27a): involved in, ISS
- LTV1 (LTV1 ribosome biogenesis factor): involved in, IEA; IBA
- RPS19BP1 (ribosomal protein S19 binding protein 1): involved in, IEA; ISS

Genes annotated directly: involved in, IEA (43):
- AATF (apoptosis antagonizing transcription factor)
- AK6 (adenylate kinase 6)
- BMS1 (BMS1, ribosome biogenesis factor)
- DHX37 (DEAH-box helicase 37)
- DIMT1 (DIM1 dimethyladenosine transferase 1 homolog)
- DNTTIP2 (deoxynucleotidyltransferase terminal interacting protein 2)
- EMG1 (EMG1, N1-specific pseudouridine methyltransferase)
- EXOSC10 (exosome component 10)
- FCF1 (FCF1 rRNA-processing protein)
- FSAF1 (40S small subunit processome assembly factor 1)
- HEATR1 (HEAT repeat containing 1)
- KRR1 (KRR1, small subunit processome component homolog)
- MPHOSPH10 (M-phase phosphoprotein 10)
- NAT10 (N-acetyltransferase 10)
- NOB1 (NIN1/PSMD8 binding protein 1 homolog)
- NOC4L (nucleolar complex associated 4 homolog)
- NOL7 (nucleolar protein 7)
- NOP14 (NOP14 nucleolar protein)
- NOP56 (NOP56 ribonucleoprotein)
- NOP58 (NOP58 ribonucleoprotein)
- PDCD2 (programmed cell death 2)
- PNO1 (partner of NOB1 homolog)
- PWP2 (PWP2 small subunit processome component)
- RCL1 (RNA terminal phosphate cyclase like 1)
- RIOK1 (RIO kinase 1)
- RIOK2 (RIO kinase 2)
- RPS11 (ribosomal protein S11)
- RPS15A (ribosomal protein S15a)
- RPS16 (ribosomal protein S16)
- RPS24 (ribosomal protein S24)
- RPS28 (ribosomal protein S28)
- RPS3A (ribosomal protein S3A)
- RRP7A (ribosomal RNA processing 7 homolog A)
- RRP9 (ribosomal RNA processing 9, U3 small nucleolar RNA binding protein)
- TBL3 (transducin beta like 3)
- UTP11 (UTP11, small subunit processome component homolog)
- UTP18 (UTP18, small subunit processome component)
- UTP20 (UTP20, small subunit processome component)
- UTP3 (UTP3, small subunit processome component homolog (S. cerevisiae))
- UTP4 (UTP4, small subunit processome component)
- UTP6 (UTP6, small subunit processome component)
- WDR43 (WD repeat domain 43)
- WDR75 (WD repeat domain 75)

Genes annotated directly: involved in, IBA; IEA (4):
IMP3, IMP4, NOL6, RPS7

Further genes annotated to more specific terms (24):
NOL10, SLX9, NOA1, LOC100857859, NOL11, RPSA2, TFB1M, RBFA, RRS1, MCAT, UTP23, RIOK3, METTL15, DCAF13, RPS21, DDX52, ERAL1, PRKDC, DIEXF, SRFBP1, POP1, PDCD11, LSM6, XRCC5

Identifier: GO:0042274
Synonyms: ribosomal small subunit biogenesis and assembly
Parent terms: is a ribonucleoprotein complex biogenesis; part of ribosome biogenesis
Child terms with annotated genes: ribosomal small subunit assembly (12); maturation of SSU-rRNA (39)
